ATOVAQUONE
Homo sapiens, DSigDB

Evidence: approved drug, PubChem bioassay activity

Targets (10):
- MDM2 (MDM2 proto-oncogene)
- PPARD (peroxisome proliferator activated receptor delta)
- MDM4 (MDM4 regulator of p53)
- AHR (aryl hydrocarbon receptor): AhR Potency (uM) 2.44718 uM; Potency 4.0303 uM
- TP53 (tumor protein p53): Ratio Potency (uM) 2.40067 uM
- NFE2L2 (NFE2 like bZIP transcription factor 2): Potency 6.6819 uM; Ratio Potency (uM) 6.6819 uM
- CYP2C9 (cytochrome P450 family 2 subfamily C member 9): Potency 1.9953 uM
- TDP1 (tyrosyl-DNA phosphodiesterase 1): Potency 2.3109 uM
- GMNN (geminin DNA replication inhibitor): Potency 0.0326 uM
- DHODH (dihydroorotate dehydrogenase (quinone)): IC50 14.5 uM
